# cerebral cortex GABAergic interneuron differentiation

Organism: Bos taurus
Source: Gene Ontology annotations
Aspect: biological process
Evidence codes: IEA electronic annotation

The process in which a relatively unspecialized cell acquires specialized features of a GABAergic interneuron residing in the cerebral cortex.

Genes annotated directly (1):
- ASCL1 (achaete-scute family bHLH transcription factor 1): involved in, IEA

Identifier: GO:0021892
Parent terms: is a cerebral cortex neuron differentiation; is a GABAergic neuron differentiation
